Organism: Homo sapiens
Source: Harmonizome dataset GO Biological Process Annotations 2023
Set type: biological process
Association: gene-biological process associations from curated gene annotations
Measurement: association by literature curation

Genes (16):
- ABCB11 (ATP binding cassette subfamily B member 11)
- ACSL3 (acyl-CoA synthetase long chain family member 3)
- ALOX12B (arachidonate 12-lipoxygenase, 12R type)
- AQP1 (aquaporin 1 (Colton blood group))
- CYP4A11 (cytochrome P450 family 4 subfamily A member 11)
- CYP4F2 (cytochrome P450 family 4 subfamily F member 2)
- FLNB (filamin B)
- GPLD1 (glycosylphosphatidylinositol specific phospholipase D1)
- LACRT (lacritin)
- NPPB (natriuretic peptide B)
- NPR1 (natriuretic peptide receptor 1)
- PPP3CA (protein phosphatase 3 catalytic subunit alpha)
- PRL (prolactin)
- SCIN (scinderin)
- TRH (thyrotropin releasing hormone)
- XBP1 (X-box binding protein 1)

Gene set: positive regulation of secretion
Any process that activates or increases the frequency, rate or extent of the controlled release of a substance from a cell or a tissue. (Gene Ontology, GO_0051047)
Link: http://amigo.geneontology.org/amigo/term/GO_0051047
